Organism: Caenorhabditis elegans
Source: WormEnrichr library GO Biological Process 2018
Set type: genes annotated to a Gene Ontology biological process

Genes (93):
abf-2, abl-1, acdh-1, aqp-1, atf-7, atfs-1, atp-2, C49C3.9, C55A6.7, C56G2.4, cebp-2, cnc-2, col-179, daf-1, daf-16, daf-3, daf-7, daf-8, dbl-1, dct-17, decr-1.1, dkf-2, dod-22, dod-24, eef-2,
elt-2, elt-7, endu-2, F17E9.3, F20G2.5, F26F12.5, F32G8.3, F40A3.3, F41C3.8, F59A7.2, fic-1, gcy-35, goa-1, gpa-2, gpa-3, grd-3, gst-1, his-10, his-16, hlh-30, hrg-3, hsf-1, hsp-16.41, ikb-1, irg-1,
irg-2, irg-4, kgb-1, lipl-5, lys-1, lys-2, lys-7, maoc-1, mbug-1, mev-1, mlk-1, nhr-112, nlp-27, nlp-31, nsy-1, pgp-1, pgp-3, pgp-5, pmk-1, pqm-1, prx-11, rad-8, sca-1, sek-1, skr-3,
spg-7, spp-1, spp-3, spp-5, ssp-37, swt-7, T19D12.4, T25B9.9, thn-1, thn-2, tir-1, tol-1, trf-1, ttr-21, vab-9, Y43C5A.3, zip-2, zmp-2

Gene set: defense response to Gram-negative bacterium (GO:0050829)
